Organism: Rattus norvegicus
Source: Gene Ontology annotations
Aspect: biological process
Evidence codes: IDA direct assay; IEA electronic annotation; ISO sequence orthology; ISS sequence or structural similarity

Genes annotated directly (6):
- Washc2c (WASH complex subunit 2C): involved in, ISO
- St6gal1 (ST6 beta-galactoside alpha-2,6-sialyltransferase 1): involved in, IDA PMID:11559557
- Coro1c (coronin 1C): involved in, IEA; ISO
- Pdpn (podoplanin): involved in, ISS; ISO
- Ptk2 (protein tyrosine kinase 2): involved in, ISO
- Pkp2 (plakophilin 2): involved in, ISO

Further genes annotated to more specific terms (58):
Abl1, Actn4, Ap1ar, Apoa1, Arpc2, Bcar1, Braf, C1qbp, Calr, Carmil1, Cass4, Cdc42, Cib1, Crk, Crkl, Cspg5, Dab2, Dbn1, Dmtn, Dnm2, Dock1, Dock5, Efna5, Enpp2, Fbln1,
Fermt2, Flna, Gbp1, Gsk3a, Gsk3b, Has2, Hpse, Ilk, Itgb1bp1, Itgb3, Kank1, Mdk, Meltf, Myadm, Myoc, Nedd9, Net1, Nrp1, Olfm4, P4hb, Postn, Prex1, Pxn, Rac1, Rac3,
Rcc2, Rreb1, S100a10, Spry4, Tacstd2, Tesk1, Triobp, Unc13d

GO term: regulation of substrate adhesion-dependent cell spreading
Any process that modulates the frequency, rate or extent of substrate adhesion-dependent cell spreading.
Identifier: GO:1900024
Synonyms: regulation of cell spreading during cell substrate adhesion; regulation of substrate adhesion dependent cell spreading
Parent terms: is a regulation of cell-substrate adhesion
Regulates: regulates substrate adhesion-dependent cell spreading
Child terms with annotated genes: negative regulation of substrate adhesion-dependent cell spreading (15); positive regulation of substrate adhesion-dependent cell spreading (44)
